androgen insensitivity syndrome
Caenorhabditis elegans, Alliance of Genome Resources disease annotations

A disorder of sexual development that is characterized by the inability of the cell to respond to androgens in individuals with a karyotype of 46,XY resulting in female physical traits but male genetic makeup.

Identifier: DOID:4674
Synonyms: AIS; androgen insensitivity syndromes; androgen receptor deficiency; Androgen Resistance Syndrome; androgen resistance syndromes; AR Deficiencies
Parent terms: is a X-linked monogenic disease; is a disorder of sexual development; is a syndrome; is a 46, XY Disorders of Sex Development
Evidence codes: IEA electronic annotation

Associated genes (2):
- lsy-12 (Histone acetyltransferase lsy-12): marker via orthology, IEA based on KAT7 (Hsa)
- fkb-6 (peptidylprolyl isomerase): implicated via orthology, IEA based on Fkbp4 (Mmu)
